Organism: Danio rerio
Source: Gene Ontology annotations
Aspect: molecular function
Evidence codes: IBA biological aspect of ancestor

Genes annotated directly (2):
- pdgfra: enables, IBA
- pdgfrb: enables, IBA

GO term: platelet-derived growth factor binding
Binding to platelet-derived growth factor.
Identifier: GO:0048407
Synonyms: PDGF binding
Parent terms: is a growth factor binding
